Organism: Homo sapiens
Source: miEAA, miRPathDB GO Biological process mature

microRNAs (21):
- hsa-miR-193b-3p
- hsa-miR-200b-3p
- hsa-miR-200c-3p
- hsa-miR-205-5p
- hsa-miR-21-5p
- hsa-miR-24-3p
- hsa-miR-26a-5p
- hsa-miR-30b-5p
- hsa-miR-30c-5p
- hsa-miR-30d-5p
- hsa-miR-30e-5p
- hsa-miR-34a-5p
- hsa-miR-3942-5p
- hsa-miR-4703-5p
- hsa-miR-487b-3p
- hsa-miR-548ac
- hsa-miR-548as-3p
- hsa-miR-548bb-3p
- hsa-miR-548d-3p
- hsa-miR-548h-3p
- hsa-miR-548z

microRNA set: G0 to G1 transition
